Organism: Homo sapiens
Source: Harmonizome dataset PFOCR Pathway Figure Associations 2024
Set type: pathway
Association: protein-pathway associations extracted from figures in published literature
Measurement: association by literature curation

Genes (8):
MMP2 VCAM1 STAT3 CD4 IL33 CCL1 MMP9 MPO

Set: PMC11046830__F4
Cascade of effects resulting from the release of IL-33 under the action of endothelial injury and other factors (Pathway Figure Optical Character Recognition, )
Study: PMC11046830
Link: https://pfocr.wikipathways.org/figures/PMC11046830__F4.html
